# MP_SMALL_LUNG_LOBE

Organism: Mus musculus
Source: MSigDB 2026.2.Mm, Mammalian Phenotype Ontology

reduced size of any of the anatomically and functionally distinct subunits (lobes) comprising the left or right lung, where each lobe receives air from its own secondary bronchus and is separated from it neighbors by one or more fissures (walls of connective tissue)

Members (7):
Celsr1, Cited2, Fgf18, Grhl2, Ptk7, Tcf21, Vangl2

Exact source: MP:0010976
